# mevalonate kinase activity

Organism: Candida tropicalis MYA-3404
Source: Gene Ontology annotations
Aspect: molecular function
Evidence codes: IEA electronic annotation

Catalysis of the reaction: (R)-mevalonate + ATP = (R)-5-phosphomevalonate + ADP + 2 H+.

Genes annotated directly (1):
- ERG12 (mevalonate kinase): enables, IEA

Identifier: GO:0004496
Parent terms: is a kinase activity; is a phosphotransferase activity, alcohol group as acceptor
